microRNA set: NONMMUG007268
Species: Mus musculus
Database: miEAA, NPInter precursor

microRNAs (2):
mmu-mir-145a, mmu-mir-21a
